Kdm6a (lysine (K)-specific demethylase 6A)
Mus musculus, TransmiR v3, ChIP-seq

Level 1: binding at a predicted promoter (189):
mmu-mir-6924, mmu-mir-106a, mmu-mir-5126, mmu-mir-5104b, mmu-mir-1941, mmu-mir-3104, mmu-mir-484, mmu-mir-12182, mmu-mir-3083, mmu-mir-6995, mmu-mir-688, mmu-mir-455, mmu-mir-6392, mmu-mir-142a, mmu-mir-124-3, mmu-mir-7223, mmu-mir-1962, mmu-mir-1893, mmu-mir-187, mmu-mir-1963, mmu-mir-7658, mmu-mir-101c, mmu-mir-1191b, mmu-mir-8110, mmu-mir-5135,
mmu-mir-12180, mmu-mir-449a, mmu-mir-218-2, mmu-mir-141, mmu-mir-19b-1, mmu-mir-12194, mmu-mir-7001, mmu-mir-1271, mmu-mir-6941, mmu-mir-106b, mmu-mir-6347, mmu-mir-1901, mmu-mir-7671, mmu-mir-6929, mmu-mir-702, mmu-mir-1928, mmu-mir-12200, mmu-mir-19b-2, mmu-mir-205, mmu-mir-7040, mmu-mir-5119, mmu-mir-6410, mmu-mir-211, mmu-mir-6402, mmu-mir-8116,
mmu-mir-7051, mmu-mir-20b, mmu-mir-1892, mmu-mir-1954, mmu-mir-7088, mmu-mir-92b, mmu-mir-1956, mmu-mir-5620, mmu-mir-1191a, mmu-mir-17, mmu-mir-8105, mmu-mir-21a, mmu-mir-7025, mmu-mir-1932, mmu-mir-204, mmu-mir-12192, mmu-mir-3083b, mmu-mir-1970c, mmu-mir-290b, mmu-mir-7037, mmu-mir-5627, mmu-mir-203b, mmu-mir-7220, mmu-mir-9-2, mmu-mir-92a-1,
mmu-mir-7227, mmu-mir-12197, mmu-mir-6399, mmu-mir-214, mmu-mir-1946b, mmu-mir-12201, mmu-mir-6992, mmu-mir-24-1, mmu-mir-497b, mmu-mir-8100, mmu-mir-5124a, mmu-mir-93, mmu-mir-598, mmu-mir-12185, mmu-mir-7048, mmu-mir-12186, mmu-mir-1983, mmu-mir-7044, mmu-mir-672, mmu-mir-1945, mmu-mir-6957, mmu-mir-3080, mmu-mir-486a, mmu-mir-7673, mmu-mir-342,
mmu-mir-3079, mmu-mir-12193, mmu-mir-6977, mmu-mir-499, mmu-mir-363, mmu-mir-7047, mmu-mir-1955, mmu-mir-8091, mmu-mir-3092, mmu-mir-6982, mmu-mir-212, mmu-mir-12181, mmu-mir-92a-2, mmu-mir-692-2, mmu-mir-132, mmu-mir-690, mmu-mir-1895, mmu-mir-449c, mmu-mir-1195, mmu-mir-107, mmu-mir-12191, mmu-mir-7214, mmu-mir-3473d, mmu-mir-25, mmu-mir-695,
mmu-mir-7079, mmu-mir-1942, mmu-mir-5129, mmu-mir-130a, mmu-mir-339, mmu-mir-7000, mmu-mir-199a-2, mmu-mir-701, mmu-mir-3967, mmu-mir-6236, mmu-mir-10a, mmu-mir-185, mmu-mir-6349, mmu-mir-12206, mmu-mir-3474, mmu-mir-8120, mmu-mir-5100, mmu-mir-6899, mmu-mir-8111, mmu-mir-7059, mmu-mir-7229, mmu-mir-762, mmu-mir-3098, mmu-mir-1970b, mmu-mir-19a,
mmu-mir-5136, mmu-mir-124-2, mmu-mir-23b, mmu-mir-6369, mmu-mir-126a, mmu-mir-200c, mmu-mir-8109, mmu-mir-1247, mmu-mir-3059, mmu-mir-9b-2, mmu-mir-12203, mmu-mir-219a-1, mmu-mir-6420, mmu-mir-18a, mmu-mir-7036a, mmu-mir-138-2, mmu-mir-5615-1, mmu-mir-20a, mmu-mir-6769b, mmu-mir-12188, mmu-mir-7235, mmu-mir-7012, mmu-mir-6380, mmu-mir-3063, mmu-mir-292b,
mmu-mir-483, mmu-mir-27b, mmu-mir-7085, mmu-mir-9768, mmu-mir-449b, mmu-mir-7060, mmu-mir-1231, mmu-mir-763, mmu-mir-7677, mmu-mir-6969, mmu-mir-135b, mmu-mir-18b, mmu-mir-12202, mmu-mir-7663

Level 2: binding at a promoter supported by high-throughput data (384):
mmu-mir-7087, mmu-mir-219b, mmu-mir-5134, mmu-mir-181d, mmu-mir-8107, mmu-mir-99b, mmu-mir-7064, mmu-mir-6963, mmu-mir-30c-2, mmu-mir-290a, mmu-mir-183, mmu-mir-3095, mmu-mir-3094, mmu-mir-1967, mmu-mir-26b, mmu-mir-8092, mmu-mir-6944, mmu-mir-302b, mmu-mir-6910, mmu-mir-103-2, mmu-let-7f-1, mmu-mir-335, mmu-mir-6965, mmu-mir-6939, mmu-mir-302a,
mmu-mir-3097, mmu-mir-664, mmu-mir-546, mmu-mir-322, mmu-mir-7654, mmu-mir-7039, mmu-mir-761, mmu-mir-30c-1, mmu-mir-7081, mmu-mir-3082, mmu-mir-6353, mmu-mir-6926, mmu-mir-7212, mmu-mir-3084-2, mmu-mir-30a, mmu-mir-7054, mmu-mir-7032, mmu-mir-3061, mmu-mir-7017, mmu-mir-7687, mmu-mir-9769, mmu-mir-5618, mmu-mir-6900, mmu-mir-6971, mmu-mir-7020,
mmu-mir-7038, mmu-mir-5623, mmu-mir-149, mmu-mir-8097, mmu-mir-6407, mmu-mir-7653, mmu-mir-6911, mmu-mir-707, mmu-mir-706, mmu-mir-7074, mmu-mir-6934, mmu-mir-30e, mmu-mir-30d, mmu-let-7a-1, mmu-mir-6998, mmu-mir-6967-1, mmu-mir-8106, mmu-mir-6970, mmu-mir-128-1, mmu-mir-6930, mmu-mir-7067, mmu-mir-378a, mmu-mir-7238, mmu-mir-7006, mmu-mir-3088,
mmu-mir-5123, mmu-mir-291b, mmu-mir-6898, mmu-mir-28a, mmu-mir-7082, mmu-mir-1936, mmu-mir-6997, mmu-mir-686, mmu-mir-879, mmu-mir-6902, mmu-mir-3572, mmu-mir-6960, mmu-mir-148b, mmu-mir-7219, mmu-mir-6345, mmu-mir-151, mmu-mir-7022, mmu-mir-6915, mmu-mir-6907, mmu-mir-6943, mmu-let-7e, mmu-mir-7073, mmu-mir-7578, mmu-mir-7069, mmu-mir-6936,
mmu-mir-7089, mmu-mir-6541, mmu-mir-1843a, mmu-mir-1907, mmu-mir-7019, mmu-mir-7018, mmu-mir-5114, mmu-mir-6990, mmu-mir-7647, mmu-mir-6913, mmu-mir-704, mmu-mir-7083, mmu-mir-6539, mmu-mir-542, mmu-mir-6418, mmu-mir-1943, mmu-mir-7236, mmu-mir-7659, mmu-mir-1902, mmu-mir-1931, mmu-mir-7669, mmu-mir-1929, mmu-mir-6951, mmu-mir-181c, mmu-mir-1249,
mmu-mir-6905, mmu-mir-6904, mmu-mir-3057, mmu-mir-7027, mmu-mir-15a, mmu-mir-26a-2, mmu-mir-3473e, mmu-mir-1968, mmu-mir-7068, mmu-mir-6987, mmu-mir-709, mmu-mir-3569, mmu-mir-7115, mmu-mir-351, mmu-mir-6359, mmu-mir-5709, mmu-mir-3058, mmu-mir-1947, mmu-mir-7041, mmu-mir-5131, mmu-mir-6903, mmu-mir-7674, mmu-mir-2861, mmu-mir-6952, mmu-let-7i,
mmu-mir-210, mmu-mir-6922, mmu-mir-5624, mmu-mir-193a, mmu-mir-16-2, mmu-mir-6921, mmu-mir-7116, mmu-mir-7043, mmu-mir-7666, mmu-mir-207, mmu-mir-3535, mmu-mir-7667, mmu-mir-293, mmu-mir-3066, mmu-mir-6919, mmu-mir-365-1, mmu-mir-700, mmu-mir-7008, mmu-mir-367, mmu-mir-340, mmu-mir-330, mmu-mir-7004, mmu-mir-7a-1, mmu-mir-7030, mmu-mir-7224,
mmu-mir-3091, mmu-mir-7225, mmu-mir-7042, mmu-mir-6896, mmu-mir-697, mmu-mir-295, mmu-mir-346, mmu-mir-326, mmu-mir-3473g, mmu-mir-7657, mmu-mir-6931, mmu-mir-7003, mmu-mir-148a, mmu-mir-7652, mmu-mir-7026, mmu-mir-6967-2, mmu-mir-6999, mmu-mir-7024, mmu-mir-6966, mmu-mir-292a, mmu-mir-34b, mmu-mir-503, mmu-mir-6920, mmu-let-7d, mmu-mir-294,
mmu-mir-6994, mmu-mir-3067, mmu-mir-16-1, mmu-mir-1192, mmu-mir-6975, mmu-mir-103-1, mmu-mir-1957a, mmu-mir-7077, mmu-mir-1982, mmu-mir-291a, mmu-mir-8102, mmu-mir-1190, mmu-mir-153, mmu-mir-760, mmu-mir-7231, mmu-mir-7668, mmu-mir-8112, mmu-mir-1894, mmu-mir-6988, mmu-mir-6935, mmu-mir-3064, mmu-mir-1b, mmu-mir-1950, mmu-mir-6335, mmu-mir-24-2,
mmu-mir-8098, mmu-mir-1927, mmu-mir-1199, mmu-mir-343, mmu-mir-7033, mmu-mir-698, mmu-mir-1306, mmu-mir-3102, mmu-mir-96, mmu-mir-6391, mmu-mir-1966, mmu-let-7g, mmu-mir-6925, mmu-mir-26a-1, mmu-mir-1948, mmu-mir-3101, mmu-mir-692-1, mmu-mir-7015, mmu-mir-191, mmu-mir-140, mmu-mir-1933, mmu-mir-2139, mmu-mir-6374, mmu-mir-5106, mmu-mir-6984,
mmu-mir-7016, mmu-mir-3960, mmu-mir-3077, mmu-mir-6989, mmu-mir-6932, mmu-mir-7029, mmu-mir-705, mmu-mir-5616, mmu-mir-7237, mmu-mir-6912, mmu-mir-6991, mmu-mir-5128, mmu-mir-7650, mmu-mir-7028, mmu-mir-101a, mmu-mir-350, mmu-mir-3060, mmu-mir-491, mmu-mir-155, mmu-mir-15b, mmu-mir-7648, mmu-mir-7661, mmu-mir-450a-1, mmu-mir-3084-1, mmu-mir-8118,
mmu-mir-186, mmu-mir-331, mmu-mir-6946, mmu-mir-652, mmu-mir-687, mmu-mir-1291, mmu-mir-6993, mmu-mir-101b, mmu-mir-5125, mmu-mir-7052, mmu-mir-1981, mmu-mir-7046, mmu-mir-6538, mmu-mir-6959, mmu-mir-677, mmu-mir-6979, mmu-mir-5101, mmu-mir-5617, mmu-mir-7655, mmu-mir-5130, mmu-mir-6956, mmu-mir-6986, mmu-mir-3069, mmu-mir-6403, mmu-mir-302c,
mmu-mir-1958, mmu-mir-6954, mmu-mir-7071, mmu-mir-3618, mmu-mir-5113, mmu-mir-6940, mmu-mir-450a-2, mmu-mir-5619, mmu-mir-6996, mmu-mir-7053, mmu-mir-5098, mmu-mir-7021, mmu-mir-7034, mmu-mir-425, mmu-mir-8104, mmu-mir-7649, mmu-mir-6937, mmu-mir-7005, mmu-mir-721, mmu-mir-3106, mmu-mir-1938, mmu-mir-29c, mmu-mir-5116, mmu-mir-6371, mmu-mir-7090,
mmu-mir-34c, mmu-mir-1898, mmu-mir-8114, mmu-mir-7670, mmu-mir-7118, mmu-mir-7682, mmu-mir-7049, mmu-mir-27a, mmu-mir-22, mmu-mir-6962, mmu-mir-7675, mmu-mir-301a, mmu-mir-152, mmu-mir-7036b, mmu-mir-5133, mmu-mir-6964, mmu-mir-7061, mmu-mir-7078, mmu-mir-193b, mmu-mir-7075, mmu-mir-693, mmu-mir-6927, mmu-mir-31, mmu-mir-7065, mmu-mir-7031,
mmu-mir-203, mmu-mir-8094, mmu-mir-23a, mmu-mir-8101, mmu-mir-29b-2, mmu-mir-125a, mmu-mir-450b, mmu-mir-7226, mmu-mir-719, mmu-mir-6914, mmu-mir-32, mmu-mir-3108, mmu-mir-6968, mmu-mir-6400, mmu-mir-6933, mmu-mir-6955, mmu-mir-744, mmu-mir-182, mmu-mir-6928, mmu-mir-302d, mmu-mir-7009, mmu-mir-877, mmu-mir-33, mmu-mir-8108, mmu-mir-3087,
mmu-mir-1964, mmu-mir-3473f, mmu-mir-1930, mmu-mir-7651, mmu-mir-6976, mmu-mir-7063, mmu-mir-1843b, mmu-mir-5621, mmu-mir-219c
